# positive regulation of translation

Organism: Homo sapiens
Source: Harmonizome dataset GO Biological Process Annotations 2023
Set type: biological process
Association: gene-biological process associations from curated gene annotations
Measurement: association by literature curation

Any process that activates or increases the frequency, rate or extent of the chemical reactions and pathways resulting in the formation of proteins by the translation of mRNA. (Gene Ontology, GO_0045727)

Genes (109):
- AGO2 (argonaute RISC catalytic component 2)
- BCL3 (BCL3 transcription coactivator)
- BOLL (boule RNA binding protein)
- C1QBP (complement C1q binding protein)
- CCL5 (C-C motif chemokine ligand 5)
- CD28 (CD28 molecule)
- CDC123 (cell division cycle 123)
- CIRBP (cold inducible RNA binding protein)
- CNBP (CCHC-type zinc finger nucleic acid binding protein)
- COA3 (cytochrome c oxidase assembly factor 3)
- CPEB3 (cytoplasmic polyadenylation element binding protein 3)
- CSDE1 (cold shock domain containing E1)
- DAZ1 (deleted in azoospermia 1)
- DAZ2 (deleted in azoospermia 2)
- DAZ3 (deleted in azoospermia 3)
- DAZ4 (deleted in azoospermia 4)
- DAZL (deleted in azoospermia like)
- DDX3X (DEAD-box helicase 3 X-linked)
- DHX36 (DEAH-box helicase 36)
- DHX9 (DExH-box helicase 9)
- EEF2 (eukaryotic translation elongation factor 2)
- EIF2B5 (eukaryotic translation initiation factor 2B subunit epsilon)
- EIF3C (eukaryotic translation initiation factor 3 subunit C)
- EIF3D (eukaryotic translation initiation factor 3 subunit D)
- EIF3E (eukaryotic translation initiation factor 3 subunit E)
- EIF4A3 (eukaryotic translation initiation factor 4A3)
- EIF4G3 (eukaryotic translation initiation factor 4 gamma 3)
- EIF5A (eukaryotic translation initiation factor 5A)
- EIF6 (eukaryotic translation initiation factor 6)
- ELAVL1 (ELAV like RNA binding protein 1)
- ERBB2 (erb-b2 receptor tyrosine kinase 2)
- FASTKD2 (FASTK mitochondrial RNA regulator 2)
- FASTKD3 (FASTK mitochondrial RNA regulator 3)
- FMR1 (fragile X messenger ribonucleoprotein 1)
- FXR1 (FMR1 autosomal homolog 1)
- FXR2 (FMR1 autosomal homolog 2)
- GUF1 (GTP binding elongation factor GUF1)
- HABP4 (hyaluronan binding protein 4)
- HNRNPD (heterogeneous nuclear ribonucleoprotein D)
- HNRNPU (heterogeneous nuclear ribonucleoprotein U)
- IGF2BP1 (insulin like growth factor 2 mRNA binding protein 1)
- IL6 (interleukin 6)
- JMJD4 (jumonji domain containing 4)
- KHDRBS1 (KH RNA binding domain containing, signal transduction associated 1)
- LARP1 (La ribonucleoprotein 1, translational regulator)
- LARP1B (La ribonucleoprotein 1B)
- LARP4 (La ribonucleoprotein 4)
- LARP4B (La ribonucleoprotein 4B)
- LARP6 (La ribonucleoprotein 6, translational regulator)
- LIN28A (lin-28 RNA binding posttranscriptional regulator A)
- METTL14 (methyltransferase 14, N6-adenosine-methyltransferase non-catalytic subunit)
- METTL3 (methyltransferase 3, N6-adenosine-methyltransferase complex catalytic subunit)
- METTL5 (methyltransferase 5, N6-adenosine)
- METTL8 (methyltransferase 8, tRNA N3-cytidine)
- MPV17L2 (MPV17 mitochondrial inner membrane protein like 2)
- MRPS27 (mitochondrial ribosomal protein S27)
- MTOR (mechanistic target of rapamycin kinase)
- NAT10 (N-acetyltransferase 10)
- NGRN (neugrin, neurite outgrowth associated)
- NIBAN1 (niban apoptosis regulator 1)
- NPM1 (nucleophosmin 1)
- NSUN5 (NOP2/Sun RNA methyltransferase 5)
- OGT (O-linked N-acetylglucosamine (GlcNAc) transferase)
- PABPC1 (poly(A) binding protein cytoplasmic 1)
- PAIP1 (poly(A) binding protein interacting protein 1)
- PASK (PAS domain containing serine/threonine kinase)
- PCIF1 (phosphorylated CTD interacting factor 1)
- PIWIL2 (piwi like RNA-mediated gene silencing 2)
- PKM (pyruvate kinase M1/2)
- PLD1 (phospholipase D1)
- PLXNB2 (plexin B2)
- POLDIP3 (DNA polymerase delta interacting protein 3)
- POLR2G (RNA polymerase II subunit G)
- PRKDC (protein kinase, DNA-activated, catalytic subunit)
- PRMT1 (protein arginine methyltransferase 1)
- PRR16 (proline rich 16)
- PYM1 (PYM1 exon junction complex associated factor)
- RBM3 (RNA binding motif protein 3)
- RCC1L (RCC1 like)
- RMND1 (required for meiotic nuclear division 1 homolog)
- RPL26 (ribosomal protein L26)
- RPL5 (ribosomal protein L5)
- RPS27L (ribosomal protein S27 like)
- RPS4X (ribosomal protein S4 X-linked)
- RPS6KB1 (ribosomal protein S6 kinase B1)
- RPS6KB2 (ribosomal protein S6 kinase B2)
- RPUSD3 (RNA pseudouridine synthase D3)
- RPUSD4 (RNA pseudouridine synthase D4)
- SAMD4A (sterile alpha motif domain containing 4A)
- SOX4 (SRY-box transcription factor 4)
- SSB (small RNA binding exonuclease protection factor La)
- SYNCRIP (synaptotagmin binding cytoplasmic RNA interacting protein)
- TENT5B (terminal nucleotidyltransferase 5B)
- THBS1 (thrombospondin 1)
- TRMT10C (tRNA methyltransferase 10C, mitochondrial RNase P subunit)
- TRUB2 (TruB pseudouridine synthase family member 2)
- UHMK1 (U2AF homology motif kinase 1)
- UPF3A (UPF3A regulator of nonsense mediated mRNA decay)
- UPF3B (UPF3B regulator of nonsense mediated mRNA decay)
- UQCC2 (ubiquinol-cytochrome c reductase complex assembly factor 2)
- USP16 (ubiquitin specific peptidase 16)
- VIM (vimentin)
- YBX1 (Y-box binding protein 1)
- YBX3 (Y-box binding protein 3)
- YTHDF1 (YTH N6-methyladenosine RNA binding protein F1)
- YTHDF2 (YTH N6-methyladenosine RNA binding protein F2)
- YTHDF3 (YTH N6-methyladenosine RNA binding protein F3)
- ZCCHC13 (zinc finger CCHC-type containing 13)
- ZCCHC4 (zinc finger CCHC-type containing 4)

Link: http://amigo.geneontology.org/amigo/term/GO_0045727
